PD226703
Homo sapiens, Probes & Drugs

Targets (4):
- RAB9A (RAB9A, member RAS oncogene family): biochemical pActivity 6.3
- KDM4E (lysine demethylase 4E): biochemical pActivity 4.4
- NPC1 (NPC intracellular cholesterol transporter 1): biochemical pActivity 6.0
- RORC (RAR related orphan receptor C): biochemical pActivity 4.62
